Organism: Homo sapiens
Source: TransmiR v3, ChIP-seq

Level 1: binding at a predicted promoter (1):
hsa-mir-12136

Level 2: binding at a promoter supported by high-throughput data (1):
- hsa-mir-4485

Transcription factor: RCOR3 (REST corepressor 3)
